Transcription factor: FOXJ3 (forkhead box J3)
Species: Homo sapiens
Database: TransmiR v3, ChIP-seq

Level 1: binding at a predicted promoter (38):
- hsa-mir-101-2
- hsa-mir-1185-1
- hsa-mir-1185-2
- hsa-mir-12136
- hsa-mir-153-2
- hsa-mir-3150b
- hsa-mir-3188
- hsa-mir-3688-2
- hsa-mir-381
- hsa-mir-3927
- hsa-mir-4289
- hsa-mir-4437
- hsa-mir-4648
- hsa-mir-4678
- hsa-mir-4696
- hsa-mir-4793
- hsa-mir-487b
- hsa-mir-5093
- hsa-mir-539
- hsa-mir-544a
- hsa-mir-5707
- hsa-mir-580
- hsa-mir-595
- hsa-mir-608
- hsa-mir-6508
- hsa-mir-655
- hsa-mir-661
- hsa-mir-6772
- hsa-mir-6787
- hsa-mir-6814
- hsa-mir-6867
- hsa-mir-6886
- hsa-mir-7-3
- hsa-mir-7161
- hsa-mir-885
- hsa-mir-889
- hsa-mir-9898
- hsa-mir-9903

Level 2: binding at a promoter supported by high-throughput data (14):
- hsa-mir-3128
- hsa-mir-4438
- hsa-mir-4451
- hsa-mir-4485
- hsa-mir-4506
- hsa-mir-5001
- hsa-mir-5091
- hsa-mir-609
- hsa-mir-6766
- hsa-mir-6802
- hsa-mir-6803
- hsa-mir-6804
- hsa-mir-6866
- hsa-mir-762
